# GlcC iModulon

Organism: Escherichia coli K-12 MG1655
Source: iModulonDB, dataset precise278
Method: independent component analysis of an RNA expression compendium
Expression variance explained: 0.09%

Member genes:
- glcA (b2975): glycolate/lactate:H(+) symporter GlcA [Inorganic ion transport and metabolism]
- glcB (b2976): malate synthase G [Energy production and conversion]
- glcG (b2977): putative heme-binding protein GlcG [Function unknown]
- glcD (b2979): glycolate dehydrogenase, putative FAD-linked subunit [Energy production and conversion]
- glcF (b4467): glycolate dehydrogenase, putative iron-sulfur subunit [Energy production and conversion]
- glcE (b4468): glycolate dehydrogenase, putative FAD-binding subunit [Energy production and conversion]

Regulator: GlcC
Function: Glycolate catabolism
Category: Carbon Source Utilization
Overlap with the known regulon: precision 100%, recall 86%
